# Lung V2 (HLCA)-ann Level 4-Alveolar Macrophages

Organism: Homo sapiens
Source: Enrichr library Azimuth 2023
Set type: marker genes of a cell type
Resource: https://azimuth.hubmapconsortium.org/

Genes (9):
ACP5 C1QC COTL1 CTSS CTSZ FCER1G HLA-DPA1 HLA-DQA1 LAPTM5
